Organism: Candida parapsilosis CDC317
Source: Gene Ontology annotations
Aspect: biological process
Evidence codes: IEA electronic annotation

Genes annotated directly (2):
- CDC68 (chromatin-remodeling protein): acts upstream of or within, IEA
- POB3 (FACT complex subunit): acts upstream of or within, IEA

Further genes annotated to more specific terms (3):
ASF1, CPAR2_502540, HHO1

GO term: nucleosome organization
A process that is carried out at the cellular level which results in the assembly, arrangement of constituent parts, or disassembly of one or more nucleosomes.
Identifier: GO:0034728
Synonyms: nucleosome organisation
Parent terms: is a chromatin remodeling; is a protein-DNA complex organization
Child terms with annotated genes: nucleosome assembly (3)
